GO term: fructose-1-phosphate aldolase activity
Species: Gallus gallus
Database: Gene Ontology annotations
Description: Catalysis of the reaction: beta-D-fructose-1-phosphate = D-glyceraldehyde + dihydroxyacetone phosphate.
Identifier: GO:0061609
Parent terms: is a aldehyde-lyase activity
Aspect: molecular function
Evidence codes: IBA biological aspect of ancestor; IEA electronic annotation; ISA sequence alignment

Genes annotated directly (1):
- ALDOB (aldolase, fructose-bisphosphate B): enables, IBA; IEA; ISA PMID:2985560
